hsa-miR-579-3p
Homo sapiens, ENCORI (starBase), predicted sites supported by Argonaute CLIP-seq

Targets (2260):
A2M AASDHPPT ABAT ABCC3 ABCD4 ABCE1 ABHD13 ABHD17B ABHD17C ABHD2 ABI2 ABITRAM ABL2 AC004223.3 AC005154.5 AC006064.6 AC008695.1 AC010132.3 AC010422.6 AC036214.3 AC068547.1 AC068831.6 AC078815.1 AC091551.1 AC093884.1
AC132217.2 ACADM ACAP2 ACAT1 ACBD5 ACER3 ACO1 ACOX1 ACSL3 ACSL6 ACTN2 ACVR1B ACVR2A ADAM10 ADAM19 ADAMTS1 ADAMTS9 ADAMTSL1 ADCYAP1 ADD3 ADGRB3 ADGRL4 ADI1 ADIPOR2 ADM
ADNP ADNP2 ADO ADSS2 AEBP2 AFAP1 AFF1 AFF4 AFG2A AFG3L2 AFP AFTPH AGFG1 AGO1 AGPS AHCTF1 AHCYL1 AHDC1 AHNAK AIDA AIG1 AIRIM AK3 AK4 AK5
AKAP11 AKAP12 AKAP6 AKR1B10 ALDH1A3 ALDH5A1 ALG10 ALG13 ALG9 ALKBH5 AMBRA1 AMD1 AMER2 AMIGO2 AMMECR1L AMOTL1 ANK3 ANKFY1 ANKIB1 ANKLE2 ANKRA2 ANKRD17 ANKRD27 ANKRD46 ANKRD50
ANKRD52 ANO5 ANO6 ANP32E ANTXR1 ANTXR2 ANXA2 AP000295.1 AP001273.2 AP1S2 AP2B1 AP3B1 AP4E1 APAF1 APC APIP APLN APLP2 APOLD1 APOOL APPBP2 APPL1 AQP1 ARCN1 ARF4
ARF6 ARFGAP3 ARFGEF1 ARFGEF2 ARFIP1 ARGLU1 ARHGAP1 ARHGAP11A ARHGAP12 ARHGAP18 ARHGAP21 ARHGAP28 ARHGAP35 ARHGAP5 ARHGEF11 ARHGEF3 ARID3B ARID4A ARID4B ARID5B ARIH1 ARIH2 ARK2N ARL1 ARL13B
ARL4A ARL5A ARL5B ARL6IP5 ARL8A ARL8B ARMC1 ARMC10 ARMCX1 ARMCX3 ARPC5 ARRDC3 ARSB ART3 ASAP1 ASXL2 ATAD1 ATE1 ATF1 ATL3 ATM ATP11B ATP11C ATP13A3 ATP1A1
ATP1B1 ATP1B2 ATP2A2 ATP2B1 ATP2B4 ATP2C1 ATP6V0E1 ATP6V1A ATP6V1B2 ATP6V1C1 ATP6V1H ATP8A1 ATP8B1 ATPAF1 ATRX ATXN1 ATXN7 AUH B4GALT1 B4GALT4 B4GALT6 BACE2 BACH1 BACH2 BAG3
BAIAP2L1 BAMBI BBC3 BBS7 BCAP29 BCAR3 BCAS1 BCAT1 BCLAF1 BCLAF3 BHLHE40 BICD1 BIRC6 BLMH BLOC1S6 BLTP2 BMI1 BMPR2 BNIP3L BOD1 BORCS7 BRD1 BRINP1 BRIP1 BRWD1
BTBD1 BTBD10 BTBD7 BTBD8 BTG1 BTLA BTNL9 BZW1 C11orf24 C11orf87 C12orf76 C18orf32 C1D C1GALT1 C1orf198 C1orf21 C1QBP C21orf91 C2CD5 C2orf68 C3orf52 C5orf15 C5orf24 C6orf120 C6orf62
C9orf40 CACNA2D1 CACNB4 CACUL1 CADM2 CADM3 CADPS CALCRL CALD1 CALM1 CALM2 CAMLG CAMSAP1 CAMSAP2 CAMTA1 CANX CAPN7 CAPZA1 CARNMT1 CASC3 CASP2 CAV2 CBFA2T2 CBFA2T3 CBR1
CBX3 CBX5 CBX7 CCDC117 CCDC14 CCDC186 CCDC25 CCDC47 CCDC68 CCDC71L CCDC88A CCL2 CCN1 CCNC CCNJ CCNK CCNT2 CCSAP CCSER2 CCT4 CD109 CD164 CD2AP CD46 CD55
CDC14A CDC42BPA CDC42EP3 CDC42SE1 CDC42SE2 CDC50A CDC50B CDC73 CDH13 CDK12 CDK17 CDK2 CDK2AP1 CDK6 CDKN1A CDKN1B CDKN3 CDV3 CEBPA CELF4 CELSR1 CEMIP CEMIP2 CENPC CENPE
CENPF CEP120 CEP170 CEP43 CEP55 CEP72 CEP95 CEP97 CERS6 CFAP20 CFAP97 CGGBP1 CGNL1 CHAF1A CHD2 CHD3 CHD4 CHD6 CHD9 CHIC1 CHML CHMP1B CHMP2B CHMP3 CHMP4B
CHRAC1 CHRNB2 CHSY1 CHUK CHURC1 CHURC1-FNTB CIAO2A CIBAR1 CILK1 CIP2A CISH CITED2 CKAP2 CKAP4 CLASP2 CLCN4 CLCN5 CLDN11 CLDN12 CLGN CLIC4 CLIP1 CLOCK CLTC CMPK1
CMTM6 CNIH1 CNNM2 CNOT6 CNOT7 CNOT8 CNTN1 COA6 COG3 COG5 COIL COL12A1 COL1A1 COL1A2 COL4A1 COL5A2 COL8A1 COMMD2 COMMD8 COPA COPG1 COPS2 CORO1C COX5A COX6A1
CPD CPEB2 CPEB3 CPEB4 CPLANE1 CPM CPNE8 CPOX CPSF2 CPSF6 CRBN CREB1 CREB3L2 CREBBP CREBL2 CREBZF CREG2 CRIM1 CRIPT CRKL CRNKL1 CRY1 CSDE1 CSNK1A1 CSNK1G3
CSRNP3 CTDSPL CTDSPL2 CTNNA1 CTTNBP2NL CTU1 CUL2 CUL4B CUX1 CWC25 CXCL10 CXCL11 CXCL3 CXCL8 CXCR4 CYB561 CYB5R4 CYBB CYBRD1 CYLD CYREN CYRIB CYSTM1 DAAM1 DAB2
DAZAP2 DBF4 DCAF10 DCBLD1 DCBLD2 DCK DCP2 DCTN4 DCUN1D1 DCUN1D4 DDAH1 DDN DDX17 DDX3X DDX47 DDX5 DEDD2 DENND11 DENND1B DENND4A DENND5B DENND6A DENR DERL1 DESI1
DFFA DGKE DHFR DHX36 DICER1 DIP2B DIPK2A DKK1 DKK3 DLAT DLG1 DLGAP4 DLX2 DMD DMXL2 DNAJA1 DNAJA4 DNAJB12 DNAJB14 DNAJB6 DNAJB9 DNAJC19 DNAJC21 DNAJC24 DNM3
DOCK1 DOCK4 DOK6 DPP8 DPY19L1 DPYSL2 DPYSL3 DR1 DRAM1 DSC3 DST DSTN DSTYK DTD2 DTNA DUS4L-BCAP29 DUSP6 DYNC1LI2 DYNLT1 DYNLT3 DYRK1A DYRK2 E2F3 E2F7 ECHDC1
ECT2 EDC3 EDEM3 EDIL3 EDNRB EDRF1 EEA1 EEF1A1 EEF1AKMT2 EEF2K EEIG1 EEIG2 EFCAB14 EFEMP1 EFNB2 EFR3A EGFR EGLN2 EIF1AX EIF2AK1 EIF2AK2 EIF2S3 EIF2S3B EIF3J EIF4A1
EIF4B EIF4EBP2 EIF5 EIF5A2 ELAVL1 ELAVL2 ELF1 ELF2 ELK3 ELK4 ELL2 ELMOD1 ELOVL4 ELOVL6 ELOVL7 EMC1 EML1 EML4 EMSY EN2 ENC1 ENPP5 ENPP6 ENSA ENTPD7
EP300 EP400 EPAS1 EPB41L2 EPB41L4B EPB41L5 EPG5 EPHA2 EPHA4 ERBB4 ERICH3 ERLEC1 ERLIN1 ERLIN2 ERMN ERMP1 ERO1A ERO1B ERRFI1 ETNK1 ETV1 ETV6 EXOC2 EXOC5 EXT1
EXTL2 EYA3 EYA4 F11R F3 FAM107B FAM117A FAM120A FAM120C FAM135A FAM13A FAM169A FAM171A1 FAM171B FAM204A FAM20B FAM220A FAM222B FAM241A FAM3C FAM76B FANCF FANCM FAR1 FASN
FAT1 FAT3 FBN2 FBXL3 FBXO21 FBXO3 FBXO30 FBXO31 FBXO33 FBXW2 FBXW7 FCHO2 FDFT1 FDX1 FEM1B FEM1C FEN1 FER FGD4 FGF5 FGL2 FH FIGN FKBP1A FKTN
FLRT2 FMN2 FMNL2 FMR1 FN1 FNBP1L FNDC3A FNIP1 FNIP2 FOS FOSB FOSL2 FOXK1 FOXO1 FOXO3 FOXQ1 FRAT2 FRK FRMD4B FRMD6 FRS2 FRYL FSD1L FSTL1 FUBP1
FUCA1 FUT4 FYCO1 FYTTD1 FZD3 FZD4 FZD5 G3BP1 G3BP2 GAB1 GABPA GABPB1 GABRA4 GABRB2 GABRG2 GADD45A GALNT4 GALNT7 GASK1B GATAD1 GATAD2B GCC2 GCLC GDA GDAP1
GDI2 GEMIN2 GEN1 GFM1 GGCT GGPS1 GINS1 GIT2 GJA1 GK5 GLCCI1 GLCE GLDN GLIS3 GLMP GLO1 GLRA3 GLRB GLS GLUD1 GLYR1 GM2A GMFB GNA12 GNAI1
GNAI2 GNAI3 GNAS GNB1 GNB4 GNG12 GNL3L GNPNAT1 GNPTAB GOLGA1 GOLGA3 GOLGA4 GOLGB1 GOLM2 GOLT1B GOPC GORASP2 GPBP1 GPCPD1 GPD2 GPM6B GPR137C GPR180 GPRC5B GPT2
GPX8 GRB10 GREB1 GRHL1 GRIA1 GRK2 GRK3 GRM5 GRPEL2 GRSF1 GSE1 GSK3B GSKIP GSPT1 GSR GSTA4 GSTCD GTF2H1 GTF3C4 GTPBP10 GUCY1A2 GUF1 GXYLT1 H2AZ2 H2BC5
HABP4 HACD3 HACE1 HADHB HDAC4 HEATR1 HEATR5A HEG1 HELLS HELZ HHIP HIGD1A HIGD2A HINT3 HIP1 HIPK1 HIPK2 HIPK3 HIVEP2 HLTF HMGA2 HMGB1 HMGCS1 HMGXB4 HNRNPA3
HNRNPDL HNRNPH3 HOMER1 HOOK1 HOXA13 HPCAL4 HS2ST1 HS6ST3 HSD17B12 HSDL2 HSPA12A HSPA13 HSPA9 HSPD1 HTATIP2 HTR2A HTRA2 HUWE1 HYCC1 HYCC2 IBTK ICAM1 ICE1 ICE2 ID4
IDH1 IDI1 IFNAR1 IGF1R IGF2 IGF2BP1 IGFBP5 IKBIP IKZF2 IKZF5 IL10RB IL1A IL1R1 IL1RAP IL27RA IL2RB IL6R IL6ST INHBA INHBB INO80D INPP5F INSIG1 INSR INTS6
IPMK IPO4 IPO5 IPO7 IPO8 IPO9 IQCJ-SCHIP1 IQGAP2 IREB2 IRF1 IRF2 IRF2BP2 IRF8 IRGQ IRS1 IRS2 IRX3 ISCA1 ISOC1 ITCH ITFG1 ITGA4 ITGA6 ITGA8 ITGAV
ITGB1 ITGB8 ITPR1 ITPRID2 ITPRIP ITPRIPL2 ITSN1 IVNS1ABP JADE1 JADE3 JAG1 JAK1 JAK2 JCAD JMJD1C JMY JPT2 JRKL KANK2 KAT7 KATNAL1 KBTBD11 KBTBD3 KCNA3 KCNC2
KCNJ10 KCNJ11 KCNJ8 KCNK1 KCTD12 KCTD16 KCTD21 KCTD8 KCTD9 KDELR1 KDM2A KDM2B KDM3A KDM5A KDM7A KDR KEAP1 KHDC4 KHDRBS1 KHNYN KHSRP KIAA0040 KIAA1549L KIAA1958 KIAA2013
KIF18B KIF1B KIF20B KIF21A KIF23 KIF2A KIF3A KIF5B KIF5C KITLG KLF10 KLF15 KLF4 KLF5 KLF9 KLHDC10 KLHL2 KLHL24 KLHL42 KLHL5 KLHL8 KLHL9 KMT2A KMT2C KMT2D
KMT5A KMT5B KPNA3 KPNA4 KPNA6 KRAS LACC1 LACTB2 LAMP1 LAMTOR3 LAPTM4B LAPTM5 LARGE1 LARP4 LARP4B LASP1 LATS2 LAYN LBR LCLAT1 LCOR LCORL LCP1 LDB2 LDB3
LDLR LDLRAD4 LEMD3 LEPR LEPROTL1 LGALS8 LGSN LIFR LIMA1 LIMS1 LIN28B LIN7C LIN9 LIPA LITAF LLPH LMAN1 LMAN2 LMBRD2 LMO4 LNPEP LNPK LONRF1 LPAR1 LPCAT1
LPCAT2 LPGAT1 LPIN2 LPL LPP LRATD1 LRATD2 LRCH2 LRP6 LRPPRC LRRC1 LRRC58 LRRC59 LRRC8B LRRTM2 LSM11 LSS LTAP1 LTN1 LTV1 LUC7L2 LUC7L3 LY75 LYPD6 LYRM1
LYRM7 LYSMD3 LYST LZTFL1 M6PR MACC1 MACF1 MADD MAEA MAGEF1 MAGI3 MAGOHB MAL2 MAML2 MAN1A1 MAN1A2 MAP1A MAP1B MAP2 MAP2K6 MAP3K2 MAP3K20 MAP3K21 MAP3K3 MAP3K7
MAP4 MAP4K4 MAP4K5 MAP9 MAPK1 MAPK6 MAPKAP1 MAPRE1 MAPRE3 MARCHF7 MARF1 MARS2 MASP1 MAST4 MAT2B MATCAP2 MATR3 MBD2 MBD6 MBIP MBLAC2 MBNL1 MBNL2 MBNL3 MBP
MBTD1 MCCC2 MCFD2 MCL1 MDFIC MDM2 MECOM MECP2 MED1 MED13 MED13L MED17 MED23 MED29 MED7 MED8 MEF2D MEGF9 MET METAP1 METAP2 METTL25 METTL27 MFAP3 MGA
MGAT4A MGLL MGST3 MIA3 MIB1 MICU3 MIDEAS MIEF1 MIER1 MIER3 MIMS1 MINPP1 MIS18A MKLN1 MKX MLEC MLLT11 MLLT3 MMD MME MMGT1 MMP16 MMP3 MMRN1 MMS22L
MOB1A MOB1B MOB3B MOB4 MORC3 MOSPD2 MOXD1 MPC1 MPDZ MPHOSPH9 MPP1 MPPE1 MRFAP1 MRPL30 MRPS27 MRPS28 MSANTD3-TMEFF1 MSH2 MSH6 MSMO1 MSRB1 MSRB3 MTAP MTDH MTF1
MTHFD2 MTMR12 MTMR6 MTPAP MTR MTTP MTX2 MTX3 MVB12B MXD1 MXRA7 MYB MYBL1 MYCBP2 MYCN MYH9 MYNN MYO5A MYO5C MYO6 MYSM1 MYT1L N4BP2 NAA16 NAA25
NADK2 NAMPT NAP1L1 NARS1 NAV1 NBN NBR1 NCALD NCAM1 NCAM2 NCAPD2 NCEH1 NCOA3 NDFIP1 NDFIP2 NDRG3 NDUFA1 NDUFA5 NDUFB5 NDUFS1 NEBL NECAB1 NECTIN3 NEDD4 NEDD4L
NEFL NEK2 NEK7 NEMF NEMP2 NET1 NEU3 NEXN NF2 NFASC NFAT5 NFATC3 NFIA NFIB NFIC NHLRC2 NHLRC3 NHS NHSL1 NIN NIP7 NIPA2 NIPAL3 NIPBL NKX2-2
NLK NLN NMI NNT NOTCH2 NOVA1 NPNT NR1D2 NR2C2 NR2F2 NR3C1 NR4A2 NR4A3 NRAS NRG3 NRIP1 NRP1 NRP2 NRXN3 NSD2 NSD3 NSUN4 NT5E NTM NTRK3
NUAK2 NUDCD2 NUDT12 NUDT21 NUDT3 NUFIP2 NUP133 NUP155 NUP160 NUP43 NUP50 NUP58 NUP98 OAZ2 OCIAD1 ODF2L ODR4 OGA OGT ONECUT2 OPALIN ORMDL1 OSBPL10 OSBPL11 OSBPL8
OSTM1 OTUD6B OXR1 PA2G4 PABIR2 PABPC3 PACS1 PAFAH1B1 PAICS PAK2 PAK4 PALLD PALM2AKAP2 PAN3 PANK1 PANK3 PAPOLA PAPOLG PAPSS2 PAQR3 PARD6B PARM1 PARP14 PARP4 PATJ
PAWR PAX9 PBRM1 PCDHA1 PCDHA10 PCDHA11 PCDHA12 PCDHA13 PCDHA2 PCDHA3 PCDHA4 PCDHA5 PCDHA6 PCDHA7 PCDHA8 PCDHA9 PCDHAC1 PCDHAC2 PCF11 PCGF5 PCMTD1 PCMTD2 PCNP PCYOX1 PDCD4
PDCL PDE12 PDE3A PDE3B PDE4D PDE7A PDE8A PDGFRA PDIA3 PDIK1L PDK4 PDLIM5 PDP1 PDPK1 PDPR PDS5A PDS5B PDZD8 PEAK1 PEDS1-UBE2V1 PEG10 PEG3 PER3 PERP PEX13
PEX26 PEX5 PFDN4 PFN2 PGAP1 PGM2L1 PGM3 PGR PGRMC1 PHACTR2 PHACTR4 PHB1 PHC2 PHC3 PHF12 PHF20L1 PHF23 PHF3 PHF6 PHLDA1 PHLDB2 PHLPP2 PI15 PIAS2 PICALM
PID1 PIGC PIK3C2B PIK3CB PIK3R1 PIK3R3 PIKFYVE PIP4K2A PIP4P2 PIP5K1C PITPNB PJA2 PKIA PKN2 PKP4 PLAC8 PLAG1 PLAGL1 PLCB1 PLEK PLEKHA3 PLEKHF2 PLN PLP2 PLPP1
PLPP3 PLS3 PLSCR1 PLXNA2 PLXND1 PMP2 PMP22 PMPCB PNISR PNN PNPLA8 POC1B-GALNT4 PODXL POFUT2 POGK POGZ POLI POLQ POLR1F POLR2M PON2 POU2AF1 POU2F1 POU3F2 PPARGC1B
PPFIA1 PPIG PPIL1 PPIP5K2 PPM1B PPM1L PPP1CB PPP1CC PPP1R15B PPP1R9A PPP2R2A PPP2R5E PPP3CA PPP3CC PPP4R2 PPP4R3A PPP4R3B PPP6R3 PPT1 PRC1 PRDM1 PRELID3B PREPL PREX2 PRKAA1
PRKAA2 PRKAB2 PRKACB PRKAG1 PRKAR1A PRKAR2B PRKCB PRKD3 PRKDC PRLR PROS1 PROSER1 PRP4K PRPF39 PRPS1 PRPS2 PRPSAP2 PRRC1 PRRC2C PRRX1 PRSS8 PRTFDC1 PRTG PSAP PSAT1
PSD3 PSEN1 PSIP1 PSMA2 PSMD10 PSMD12 PTAR1 PTBP3 PTCD3 PTCH1 PTEN PTGES3 PTGS2 PTMA PTN PTPN1 PTPN11 PTPN13 PTPN18 PTPN2 PTPN21 PTPN4 PTPRB PTPRD PTPRE
PTPRJ PTPRK PTPRZ1 PUM1 PUM2 PURA PURB PUS7L PWWP2A PXDN QKI QSER1 RAB11A RAB11FIP4 RAB11FIP5 RAB12 RAB18 RAB22A RAB23 RAB27A RAB30 RAB31 RAB33B RAB39B RAB3B
RAB3C RAB3IP RAB4B-EGLN2 RAB5A RAB5B RAB8B RABGAP1 RABGAP1L RAC1 RAC2 RAD18 RAD21 RAD23B RAD54B RAI14 RALA RALB RALBP1 RALGPS2 RANBP2 RANBP9 RAPGEF1 RAPGEF2 RAPGEF5 RAPGEF6
RAPH1 RASSF2 RB1CC1 RBAK RBBP4 RBFOX1 RBM12 RBM12B RBM15 RBM26 RBM33 RBM39 RBM47 RBM48 RBM7 RBMS1 RBMS2 RBPJ RBSN RC3H2 RCAN2 RCBTB1 RCC2 RCL1 RCN1
RDH10 RDH11 RECK REEP3 REEP4 REEP5 REST RETREG1 RETSAT REV3L RFC1 RFFL RGS1 RGS2 RGS4 RHEB RHOB RHOBTB1 RHOJ RHOQ RHOT1 RHOU RHPN2 RIC1 RIC8B
RICTOR RIF1 RIMKLB RIMOC1 RIN2 RIOK3 RMND5A RMP64 RND3 RNF11 RNF111 RNF114 RNF138 RNF141 RNF145 RNF152 RNF19A RNF213 RNF214 RNF38 RNF44 RNGTT RNPC3 ROCK1 RP2
RPL17-C18orf32 RPL37 RPRD1B RPRD2 RPS10-NUDT3 RPS6KA2 RPS6KA3 RPS6KB1 RRAGD RRBP1 RREB1 RRN3 RRP15 RRP1B RSF1 RSL24D1 RSRC1 RSRP1 RSU1 RTN1 RTN3 RTN4 RUFY3 RUNX1 RUNX1T1
RUSC1 S1PR1 SACS SAMD9 SAP30 SART3 SAT1 SATB1 SATB2 SBDS SBNO1 SC5D SCAMP1 SCARB2 SCG3 SCHIP1 SCN3B SCPEP1 SCRN1 SCYL2 SDC2 SDK2 SEC11A SEC11C SEC14L5
SEC16A SEC23A SEC62 SEC63 SECISBP2L SEH1L SELENOF SELENOI SELENOT SEMA3D SEMA6D SENP6 SEPHS2 SEPTIN11 SEPTIN7 SEPTIN9 SERBP1 SERINC1 SERP1 SERPINE1 SESN2 SETD5 SETD7 SETX SF3B6
SFMBT2 SFRP1 SFXN1 SGCB SGMS2 SGPP1 SGSH SGTB SH3BGRL SH3BP4 SH3GL3 SH3GLB1 SH3PXD2A SH3YL1 SHC1 SHCBP1 SHMT2 SHTN1 SIK1 SIM2 SINHCAF SIRT1 SIX4 SKAP2 SKI
SKIDA1 SKIL SKP2 SLAIN1 SLAMF7 SLBP SLC12A2 SLC16A6 SLC17A5 SLC1A2 SLC1A3 SLC22A23 SLC25A24 SLC25A25 SLC25A36 SLC25A42 SLC25A45 SLC25A46 SLC26A2 SLC2A13 SLC2A3 SLC30A5 SLC30A7 SLC35H1 SLC36A4
SLC38A1 SLC38A2 SLC39A6 SLC41A1 SLC44A1 SLC4A4 SLC4A7 SLC5A3 SLC60A2 SLC6A11 SLC6A14 SLC6A15 SLC6A17 SLC6A6 SLC7A1 SLC7A11 SLC9D1 SLCO1A2 SLK SLTM SMAD4 SMAD5 SMAD7 SMARCA5 SMC2
SMC4 SMG1 SMIM13 SMURF2 SNAP23 SNAP25 SNAPC3 SNRNP35 SNRPB2 SNTB2 SNX13 SNX16 SNX2 SNX30 SNX4 SNX5 SNX9 SOBP SON SORBS1 SORBS2 SORT1 SOS1 SOS2 SOWAHC
SOX4 SOX5 SOX6 SP3 SPAG1 SPARC SPAST SPATA2 SPC24 SPCS3 SPDL1 SPIN1 SPIN4 SPIRE1 SPOP SPOPL SPPL3 SPRED1 SPRY2 SPRYD7 SPTAN1 SPTBN1 SPTLC1 SPTLC2 SPTSSA
SPTY2D1 SQLE SQSTM1 SRD5A3 SREK1 SREK1IP1 SRGAP1 SRI SRP9 SRPK2 SRPRA SRRM1 SRSF1 SRSF10 SRSF11 SRSF7 SS18L1 SSH2 SSR1 SSR3 SSX2IP ST3GAL5 ST6GAL1 ST8SIA3 ST8SIA4
STAG1 STAG2 STAM STARD4 STARD7 STAT2 STAU1 STAU2 STC1 STEAP2 STEEP1 STIM2 STIMATE STK17B STK26 STK38 STK38L STMN1 STMN3 STOM STON1 STOX2 STRAP STRBP STRN3
STT3A STX12 STX16 STX3 SUB1 SUCO SUN1 SUN2 SURF4 SURF6 SUSD6 SUZ12 SV2B SVIP SWAP70 SYAP1 SYNJ2 SYNM SYNPR SYNRG SYPL1 SYT1 SYT7 SYTL2 TAF13
TAF4 TAF7 TAOK1 TAOK3 TARDBP TASOR TATDN2 TAX1BP1 TBC1D22A TBC1D2B TBC1D30 TBC1D4 TBC1D9 TBK1 TBL1XR1 TBR1 TBX3 TCEANC2 TCF12 TCF4 TCF7L2 TCP1 TCTN3 TDG TDP2
TEAD1 TECPR2 TENT4B TENT5A TENT5C TERF1 TET2 TET3 TFAM TFDP2 TFRC TGDS TGFBR1 TGFBR2 TGFBR3 TGOLN2 THAP6 THBS2 THOC7 THRAP3 THRB TIA1 TIAL1 TICAM2 TIMCC
TIMM10B TIMM8A TIMP3 TLCD4 TLE1 TLK1 TM2D2 TM2D3 TM4SF1 TM4SF18 TMED10 TMED2 TMED4 TMED5 TMED7 TMED7-TICAM2 TMEFF1 TMEM106B TMEM123 TMEM127 TMEM129 TMEM135 TMEM158 TMEM167A TMEM170A
TMEM170B TMEM178B TMEM181 TMEM234 TMEM243 TMEM245 TMEM268 TMEM38B TMEM43 TMEM47 TMEM50A TMEM54 TMEM59 TMEM64 TMEM65 TMEM70 TMF1 TMOD2 TMSB4X TMTC3 TMX3 TMX4 TNFAIP1 TNFRSF11B TNIK
TNPO1 TNPO3 TNRC6A TNRC6B TNRC6C TNS3 TOLLIP TOMM70 TOP2B TOPORS TOR1A TOR1AIP2 TPD52 TPP2 TPR TRAK2 TRAM2 TRAPPC2 TRAPPC6B TRIM23 TRIM25 TRIM33 TRIM37 TRIM44 TRIM5
TRIM59 TRIP11 TRIQK TRPM7 TRPS1 TRUB1 TSEN15 TSHZ1 TSLIG3A TSLIG3B TSNAX TSPAN13 TSPAN14 TSPAN18 TSPAN3 TSPAN6 TSPYL1 TTC21B TTC28 TTC3 TTF2 TTL TTLL7 TTPAL TUFT1
TULP4 TUSC3 TWF1 TXLNA TXNDC9 U2SURP UBAC2 UBE2D3 UBE2G1 UBE2G2 UBE2M UBE2V1 UBE2V2 UBE2W UBE2Z UBE3A UBE3C UBE4A UBFD1 UBL3 UBN2 UBP1 UBTD2 UBXN2B UBXN4
UBXN7 UCHL5 UFL1 UGCG UGGT1 UHMK1 UHRF1 UIMC1 UNC13A UPF2 UQCR11 URM1 USF3 USP13 USP14 USP22 USP25 USP28 USP31 USP32 USP36 USP37 USP46 USP47 USP48
USP53 USP7 USP9X UXS1 VAMP4 VAPB VAT1 VCAN VCF1 VCP VDAC3 VEGFA VEGFC VEZF1 VEZT VHL VKORC1L1 VMA21 VMP1 VPS13A VPS13C VPS35 VPS36 VPS41 VPS4B
VTA1 WAC WAPL WARS1 WASF2 WASHC4 WASHC5 WBP2 WDFY1 WDFY3 WDR36 WDR37 WDR41 WDR7 WDR73 WDR82 WIPF2 WNT5A WSB2 WWC2 WWP1 WWTR1 XIAP XIRP2 XKR8
XPO1 XPO4 XRCC5 YAF2 YAP1 YBX1 YES1 YOD1 YPEL5 YRDC YTHDC2 YTHDF2 YTHDF3 YWHAB YWHAG YWHAZ YY1 ZBED4 ZBED6 ZBTB10 ZBTB11 ZBTB33 ZBTB34 ZBTB39 ZBTB4
ZBTB41 ZBTB44 ZBTB7A ZC3H11A ZC3H14 ZC3H15 ZC3H18 ZC3H6 ZC3HAV1 ZCCHC14 ZCCHC24 ZCCHC3 ZDBF2 ZDHHC20 ZDHHC21 ZEB1 ZEB2 ZFAND1 ZFAND5 ZFHX3 ZFHX4 ZFP30 ZFP36L1 ZFR ZFX
ZFYVE16 ZFYVE26 ZIC2 ZKSCAN1 ZMIZ1 ZMPSTE24 ZMYM2 ZMYM4 ZNF107 ZNF12 ZNF141 ZNF148 ZNF189 ZNF207 ZNF227 ZNF24 ZNF254 ZNF263 ZNF264 ZNF28 ZNF280B ZNF282 ZNF292 ZNF3 ZNF300
ZNF326 ZNF33B ZNF346 ZNF362 ZNF365 ZNF367 ZNF445 ZNF451 ZNF460 ZNF490 ZNF506 ZNF507 ZNF512B ZNF518B ZNF566 ZNF592 ZNF605 ZNF620 ZNF652 ZNF655 ZNF660 ZNF704 ZNF708 ZNF711 ZNF740
ZNF780A ZNF780B ZNF783 ZNF800 ZNF84 ZNF91 ZNRF3 ZRANB2 ZSCAN25 ZYG11B
